GO term: positive regulation of dendrite morphogenesis
Species: Mus musculus
Database: Gene Ontology annotations
Description: Any process that activates or increases the frequency, rate or extent of dendrite morphogenesis.
Identifier: GO:0050775
Synonyms: up regulation of dendrite morphogenesis; up-regulation of dendrite morphogenesis; upregulation of dendrite morphogenesis
Parent terms: is a positive regulation of cell morphogenesis; is a positive regulation of cell projection organization; is a regulation of dendrite morphogenesis; is a positive regulation of neurogenesis
Regulates: positively regulates dendrite morphogenesis
Child terms with annotated genes: positive regulation of dendritic spine morphogenesis (37)
Aspect: biological process
Evidence codes: IBA biological aspect of ancestor; IEA electronic annotation; IMP mutant phenotype; ISO sequence orthology; ISS sequence or structural similarity

Genes annotated directly (14):
- Ankrd27 (ankyrin repeat domain 27): involved in, IMP PMID:22171327
- Caprin1 (cell cycle associated protein 1): involved in, IMP PMID:20516077
- Caprin2 (caprin family member 2): involved in, IMP PMID:20516077
- Cdkl3 (cyclin dependent kinase like 3): acts upstream of or within, IMP PMID:20347982; ISO | involved in, IBA; IEA
- Cul7 (cullin 7): involved in, ISS; ISO; IEA
- Cux1 (cut-like homeobox 1): involved in, IMP (occurs in cortical layer II; occurs in cortical layer III) PMID:20510857; IEA
- Cux2 (cut-like homeobox 2): involved in, IMP (occurs in cortical layer II; occurs in cortical layer III) PMID:20510857; IEA
- Fbxw8 (F-box and WD-40 domain protein 8): involved in, ISS (occurs in cerebellar granule cell); ISO; IEA
- Il1rapl1 (interleukin 1 receptor accessory protein-like 1): involved in, IMP PMID:21940441
- Obsl1 (obscurin-like 1): involved in, IBA; ISO; IEA
- Ptprd (protein tyrosine phosphatase receptor type D): involved in, IMP PMID:21940441
- Rab21 (RAB21, member RAS oncogene family): involved in, IMP PMID:22171327
- Ss18l1 (SS18, nBAF chromatin remodeling complex subunit like 1): acts upstream of or within, IMP PMID:23785148 | involved in, IBA
- Vamp7 (vesicle-associated membrane protein 7): involved in, IMP PMID:22171327

Genes annotated directly: involved in, ISO (19):
Ache, Afdn, Akap5, Cdkl5, Dlg4, Fbxo31, Grip1, Hdac6, Ilk, Met, Myo5b, Numb, Parp6, Pias2, Ptprf, Sgk1, Sh3glb1, Tnik, Wnt5a

Genes annotated directly: involved in, ISO; IEA (7):
Actr3, Anapc2, Epha4, Fzd4, Numbl, Tbc1d24, Wls

Further genes annotated to more specific terms (30):
- Actr2 (actin related protein 2)
- Baiap2 (brain-specific angiogenesis inhibitor 1-associated protein 2)
- Bhlhb9 (basic helix-loop-helix domain containing, class B9)
- Camk2b (calcium/calmodulin-dependent protein kinase II, beta)
- Cask (calcium/calmodulin dependent serine protein kinase)
- Cttn (cortactin)
- Dbn1 (drebrin 1)
- Dhx36 (DEAH-box helicase 36)
- Dnm1l (dynamin 1-like)
- Dock4 (dedicator of cytokinesis 4)
- Eef2k (eukaryotic elongation factor-2 kinase)
- Elmo2 (engulfment and cell motility 2)
- Ephb2 (Eph receptor B2)
- Itpka (inositol 1,4,5-trisphosphate 3-kinase A)
- Kalrn (kalirin, RhoGEF kinase)
- Lrp8 (low density lipoprotein receptor-related protein 8, apolipoprotein e receptor)
- Mapre3 (microtubule-associated protein, RP/EB family, member 3)
- Marcks (myristoylated alanine rich protein kinase C substrate)
- Mfn1 (mitofusin 1)
- Mfn2 (mitofusin 2)
- Opa1 (OPA1, mitochondrial dynamin like GTPase)
- Pafah1b1 (platelet-activating factor acetylhydrolase, isoform 1b, subunit 1)
- Pak3 (p21 (RAC1) activated kinase 3)
- Reln (reelin)
- Slc30a1 (solute carrier family 30 (zinc transporter), member 1)
- Srcin1 (SRC kinase signaling inhibitor 1)
- Stau2 (staufen double-stranded RNA binding protein 2)
- Tiam1 (T cell lymphoma invasion and metastasis 1)
- Xlr3b (X-linked lymphocyte-regulated 3B)
- Xlr4b (X-linked lymphocyte-regulated 4B)
